Organism: Homo sapiens
Source: DISEASES (Jensen lab), experiments channel; confidence from 1 to 5

Genes annotated directly: confidence 1, TIGA (45):
FDFT1, CDK2, DRC11, TOX3, PYM1, PLGRKT, IL5, DGKA, FIGN, COMMD7, ESYT1, EFCAB8, SMARCC2, PA2G4, NNMT, HTR3A, RAD50, MAPRE1, PMEL, INSR, GLIPR1, ZNF557, ZBTB16, CD274, ACKR3,
RLN1, IRF1, RPL41, MYL6, SLC22A5, ARHGEF18, BMPR1B, MBD3L3, UNC5C, ZC3H10, DNMT3B, KRR1, LHX2, NEIL2, CTSB, CDH10, PDCD1LG2, MYL6B, GATA4, KAZN

Genes annotated directly: confidence 2, TIGA (19):
- AOPEP (aminopeptidase O (putative))
- ARL14EP (ARF like GTPase 14 effector protein)
- CFAP300 (cilia and flagella associated protein 300)
- DENND1A (DENN domain containing 1A)
- ERBB3 (erb-b2 receptor tyrosine kinase 3)
- ERBB4 (erb-b2 receptor tyrosine kinase 4)
- FSHB (follicle stimulating hormone subunit beta)
- FSHR (follicle stimulating hormone receptor)
- GTF2A1L (general transcription factor IIA subunit 1 like)
- HMGA2 (high mobility group AT-hook 2)
- IKZF4 (IKAROS family zinc finger 4)
- KCNA4 (potassium voltage-gated channel subfamily A member 4)
- LHCGR (luteinizing hormone/choriogonadotropin receptor)
- PLEKHH2 (pleckstrin homology, MyTH4 and FERM domain containing H2)
- RAB5B (RAB5B, member RAS oncogene family)
- RPS26 (ribosomal protein S26)
- SUOX (sulfite oxidase)
- THADA (THADA armadillo repeat containing)
- YAP1 (Yes1 associated transcriptional regulator)

Term: polycystic ovary syndrome
An ovarian dysfunction that is characterized by hyperandrogenism, polycystic ovaries, hirsutism, oligomenorrhea or amenorrhea, anovulation and excessive body weight.
Identifier: DOID:11612
Synonyms: hyperandrogenemia; multicystic ovaries; PCO; PCO1; PCOS; PCOS1
Parent terms: is a ovarian dysfunction; is a syndrome; is a ovarian cyst
